# thymus

Organism: Danio rerio
Source: FishEnrichr library Phenotype GeneRIF Predicted zscore
Set type: genes predicted for the term from their co-expression with genes already linked to it

Genes (79):
acvr1l, ahctf1, ambra1a, bmb, brca2, buc, ca15b, caprin2, cdc14aa, cdh1, cdt1, ctnna1, ctnnb2, cxadr, cyp11a1.1, dnmt1, dock1, dtl, elovl4b, epcam, fgfr1a, flii, gatd3l, gnb1a, gnb5b,
gspt1l, guca1ab.1, guca1c, hcfc1a, hs3st3l, inaa, irag2, itpr3, jmjd6, llgl2, lnx2b, mid1ip1l, mtrex, mylipa, nanog, ncapd2, ncoa2, ninl, nme2a, nqo1, nucleolin, nus1, opn1lw1, opn1lw2, opn1sw2,
opn4.1, pak4, pals1a, plk1, plxnb2a.1, prnpa, pth1r, pwp2h, rab8a, racgap1, rbp3, rbpja, rho, rhol, rrm2, sass6, sema6d, six3b, six7, slc25a25a, sox19b, st14a, tjp3, tmprss4a, tnpo2a,
top2a, trpm7, uhrf1, znf574
